# Hyperphosphatasemia

Organism: Homo sapiens
Source: Harmonizome dataset DisGeNET Gene-Disease Associations
Set type: disease
Association: gene-disease associations curated from genetic association studies
Measurement: genetic association by data aggregation from genome-wide association and other genetic association studies

Genes (73):
- SIRT1 (sirtuin 1)
- ECE1 (endothelin converting enzyme 1)
- CASR (calcium sensing receptor)
- KAT8 (lysine acetyltransferase 8)
- CYP11B2 (cytochrome P450 family 11 subfamily B member 2)
- STX16 (syntaxin 16)
- UCHL1 (ubiquitin C-terminal hydrolase L1)
- SLC34A2 (solute carrier family 34 member 2)
- PIK3C2A (phosphatidylinositol-4-phosphate 3-kinase catalytic subunit type 2 alpha)
- PGAP2 (post-GPI attachment to proteins 2)
- PIGY (phosphatidylinositol glycan anchor biosynthesis class Y)
- PPARG (peroxisome proliferator activated receptor gamma)
- PIGL (phosphatidylinositol glycan anchor biosynthesis class L)
- CEACAM1 (CEA cell adhesion molecule 1)
- AGER (advanced glycosylation end-product specific receptor)
- EDN1 (endothelin 1)
- SLC34A3 (solute carrier family 34 member 3)
- ILK (integrin linked kinase)
- ALB (albumin)
- PTRH1 (peptidyl-tRNA hydrolase 1 homolog)
- COASY (Coenzyme A synthase)
- GNA11 (G protein subunit alpha 11)
- SHMT1 (serine hydroxymethyltransferase 1)
- BMP7 (bone morphogenetic protein 7)
- TBCE (tubulin folding cofactor E)
- BGLAP (bone gamma-carboxyglutamate protein)
- WWOX (WW domain containing oxidoreductase)
- ZMPSTE24 (zinc metallopeptidase STE24)
- TNFRSF11A (TNF receptor superfamily member 11a)
- TNFSF11 (TNF superfamily member 11)
- FAM111A (FAM111 trypsin like peptidase A)
- ADAM17 (ADAM metallopeptidase domain 17)
- CACNA1S (calcium voltage-gated channel subunit alpha1 S)
- CRP (C-reactive protein)
- PIGO (phosphatidylinositol glycan anchor biosynthesis class O)
- KL (klotho)
- CYP27B1 (cytochrome P450 family 27 subfamily B member 1)
- PDE4D (phosphodiesterase 4D)
- GALNT3 (polypeptide N-acetylgalactosaminyltransferase 3)
- VDR (vitamin D receptor)
- FGF23 (fibroblast growth factor 23)
- REN (renin)
- DCSTAMP (dendrocyte expressed seven transmembrane protein)
- BMP2 (bone morphogenetic protein 2)
- PTH1R (parathyroid hormone 1 receptor)
- STC2 (stanniocalcin 2)
- FGFR1 (fibroblast growth factor receptor 1)
- CALCA (calcitonin related polypeptide alpha)
- PIGW (phosphatidylinositol glycan anchor biosynthesis class W)
- GABPA (GA binding protein transcription factor subunit alpha)
- SOST (sclerostin)
- IL6 (interleukin 6)
- RUNX2 (RUNX family transcription factor 2)
- TGFB1 (transforming growth factor beta 1)
- AGTR1 (angiotensin II receptor type 1)
- PGAP3 (post-GPI attachment to proteins phospholipase 3)
- TNFRSF11B (TNF receptor superfamily member 11b)
- NFE2L2 (NFE2 like bZIP transcription factor 2)
- GNAS (GNAS complex locus)
- GCM2 (GCM transcription factor 2)
- CYP24A1 (cytochrome P450 family 24 subfamily A member 1)
- RAPGEF5 (Rap guanine nucleotide exchange factor 5)
- SLC9A3 (solute carrier family 9 member A3)
- SMPD3 (sphingomyelin phosphodiesterase 3)
- PIGV (phosphatidylinositol glycan anchor biosynthesis class V)
- ADH1B (alcohol dehydrogenase 1B (class I), beta polypeptide)
- BMP4 (bone morphogenetic protein 4)
- ACTB (actin beta)
- TP53 (tumor protein p53)
- PTH (parathyroid hormone)
- LMNA (lamin A/C)
- RYR1 (ryanodine receptor 1)
- PRKAR1A (protein kinase cAMP-dependent type I regulatory subunit alpha)

Link: https://www.disgenet.org/browser/0/1/0/C1262008
